# ZNF136 (zinc finger protein 136)

Organism: Homo sapiens
Source: ChEA3 tissue library, osteoblast
Content: genes co-expressed with the factor in samples of this tissue

Co-expressed genes (300):
DNAJC3, CAMSAP2, TNKS2, RP11-113D6.10, EXOC8, BNIP2, ZNF624, NCKAP1, ZNF566, TBCEL, MAPK1, CMTM4, ZNF81, PTAR1, GSK3B, RAB11FIP2, ZNF570, MAN1A2, SLC30A4, ARFIP1, PARG, USP38, COP1, FER, GNAQ,
TRAPPC8, ZFYVE16, DNAJB14, NAA30, CCSER2, SLC71A1, PLEKHM3, NUFIP2, MED13, PDZD8, DPP8, MFAP3, UBR3, SPAG9, SEL1L, KLHL9, KIDINS220, PIK3R4, SOS2, PIGN, TMTC3, TRIM13, SETD7, RNF180, WDR47,
AP4E1, RELCH, LNPEP, ZYG11B, TXNRD3, ZBTB41, FAT1, BMPR1A, IDE, AZIN1, FRS2, ZNF845, TAOK1, PHF20L1, ESYT2, LEMD3, PDIK1L, DICER1, ZNF28, SGMS2, PANK3, CASD1, MTDH, DDI2, ZNF776,
PIKFYVE, BTBD7, CUL5, MKLN1, RALGAPA1, ZNF615, AC013264.1, RAB3GAP2, DTWD2, PFKFB2, DMXL1, GPATCH2L, ZNF132, PRDM10, SKIC3, ACAP2, SGMS1, ZNF148, MAP9, ZNF708, RP11-701H24.9, ARMCX5, MIB1, AFF4, SETX,
SLC25A46, ZFP30, BRD10, KIAA0232, CMTR2, ZNF549, ZNF14, ZNF800, INO80D, KLHL7, ATR, ZNF12, LRRC58, SLK, MTMR9, USP34, DHX29, WDR7, ZNF613, CLASP2, ANKRD50, STAM, WWP1, RIMOC1, HECTD1,
CYP1B1, RAP2A, SCAF11, GNA13, UBR2, ANKIB1, SNX13, ABHD13, IARS1, FBXO28, PIK3CA, TMEM181, SNRK, EFR3A, SPOPL, ARHGEF12, TMEM117, WASHC4, RNF19A, DCUN1D4, OXR1, PIK3C2A, TGFBR1, MORC3, NSUN3,
MSANTD4, ARFGEF2, MICU3, RANBP2, LPGAT1, PPM1A, OSBPL8, HOOK3, ZNF304, SHPRH, DHX32, MAP3K2, CLOCK, BMPR2, CLTC, PRSS23, ZNF616, ELMOD2, FAM13B, DOP1A, PTPRG, VPS50, SLC9A6, EVI5, CHM,
TMEM106B, ZXDB, STAM2, PAFAH1B1, DNAJC13, ZNF134, TOGARAM1, NAP1L3, ZNF433, EPC2, ATG2B, RAPGEF2, PCGF5, EXOC5, ZNF322, TMEM168, USP9X, SGPP1, ANKRD13C, DENND1B, TRPA1, ZNF491, ATAD1, TXNDC16, ATAD2B,
FBXL17, ZNF518A, SLC39A9, KLHL28, GAPVD1, WDFY3, ZNF614, BBS12, TM9SF2, PYROXD1, ATRN, TDRD3, ZNF525, ZBTB10, TMEM87A, ZNF45, PDS5A, BAG5, RAB3GAP1, MACO1, ZNF112, THUMPD1, HYCC2, FCHO2, AHR,
LINS1, VPS13B, VPS54, SMG1, DGKI, OTULIN, PTPN4, PNPLA8, VCAN, ZNF551, NEK7, ZNF287, ZNF398, AGL, RP11-50E11.2, NHLRC2, RO60, ZKSCAN2, LRP6, RHOT1, PRKACB, ZMYND11, TRAPPC11, SHOC2, ZBTB14,
AKAP11, STK17A, RIT1, CALHM5, ZDHHC21, ZNF17, ZNF25, DCUN1D1, UBR1, ZBTB37, SCYL2, HIVEP1, ZNF623, PCNX1, OR2C3, MYO5A, ANKRD18EP, TMED10, ZNF441, EDEM3, ANKRD12, LRRC37A16P, HMBOX1, ZFP28, RP11-507K12.1,
ULK2, HIPK1, ZNF529, KCNIP4, RC3H2, TBC1D12, HACE1, ANO6, CCDC126, SERAC1, ZFR, ZNF225, RB1CC1, HEATR5B, CDC42BPA, UBE3A, JMJD1C, MYO9A, HYCC1, ZBTB6, INPP4A, SLC35F4, CHIC1, UGGT2, CSDE1
